C-4 methylsterol oxidase activity
Sus scrofa, Gene Ontology annotations

Catalysis of the reaction: 4,4-dimethyl-5alpha-cholest-7-en-3beta-ol + 6 Fe(II)-[cytochrome b5] + 5 H+ + 3 O2 = 4alpha-carboxy-4beta-methyl-5alpha-cholest-7-ene-3beta-ol + 6 Fe(III)-[cytochrome b5] + 4 H2O.

Identifier: GO:0000254
Synonyms: 4-methylsterol oxidase activity
Parent terms: is a oxidoreductase activity, acting on paired donors, with incorporation or reduction of molecular oxygen, another compound as one donor, and incorporation of one atom of oxygen
Aspect: molecular function
Evidence codes: IBA biological aspect of ancestor; IEA electronic annotation

Genes annotated directly (3):
- CH25H (cholesterol 25-hydroxylase): enables, IBA
- FAXDC2 (fatty acid hydroxylase domain containing 2): enables, IBA
- MSMO1 (methylsterol monooxygenase 1): enables, IEA; IBA
